# androgen biosynthetic process

Organism: Homo sapiens
Source: Harmonizome dataset GO Biological Process Annotations 2025
Set type: biological process
Association: gene-biological process associations from curated gene annotations
Measurement: association by literature curation

The chemical reactions and pathways resulting in the formation of androgens, C19 steroid hormones that can stimulate the development of male sexual characteristics. (Gene Ontology, GO_0006702)

Genes (9):
- CYP17A1 (cytochrome P450 family 17 subfamily A member 1)
- HSD17B3 (hydroxysteroid 17-beta dehydrogenase 3)
- HSD17B6 (hydroxysteroid 17-beta dehydrogenase 6)
- HSD3B1 (hydroxy-delta-5-steroid dehydrogenase, 3 beta- and steroid delta-isomerase 1)
- HSD3B2 (hydroxy-delta-5-steroid dehydrogenase, 3 beta- and steroid delta-isomerase 2)
- MBD4 (methyl-CpG binding domain 4, DNA glycosylase)
- SRD5A1 (steroid 5 alpha-reductase 1)
- SRD5A2 (steroid 5 alpha-reductase 2)
- SRD5A3 (steroid 5 alpha-reductase 3)

Link: http://amigo.geneontology.org/amigo/term/GO:0006702
